hsa-miR-548b-3p
Homo sapiens, DIANA-TarBase v9

Targets supported by Chimeric fragments (8):
- BCL2L11 (BCL2 like 11)
- CDC5L (cell division cycle 5 like)
- EVI5 (ecotropic viral integration site 5)
- LRRC58 (leucine rich repeat containing 58)
- MRPL42 (mitochondrial ribosomal protein L42)
- NBEA (neurobeachin)
- NT5C3B (5'-nucleotidase, cytosolic IIIB)
- WNT5A (Wnt family member 5A)

Targets supported by HITS-CLIP (35):
CHID1, CIRBP, CLTC, CNBP, CSDE1, DSP, DYNC1H1, ENSG00000283515, ENSG00000288640, ERVK3-1, GATAD2B, IFRD1, KMT5B, MMP16, MTAP, MYCBP2, NBR1, NECTIN3, NEUROG2, NR2C1, PDLIM5, PDZD8, PHF21A, PLK2, PLXNA2,
PPP1R12A, RPS18, SEC62, SLC30A6, SLCO1C1, TRIB1, TRRAP, USP9Y, VPS53, ZFHX3

Targets supported by HITS-CLIP, PAR-CLIP (1):
- STK26 (serine/threonine kinase 26)

Targets supported by PAR-CLIP (38):
- BTBD3 (BTB domain containing 3)
- DDX6 (DEAD-box helicase 6)
- MKLN1 (muskelin 1)
- AGO1 (argonaute RISC component 1)
- FNDC3B (fibronectin type III domain containing 3B)
- NAA50 (N-alpha-acetyltransferase 50, NatE catalytic subunit)
- CAP1 (cyclase associated actin cytoskeleton regulatory protein 1)
- BCL11A (BCL11 transcription factor A)
- GLRX3 (glutaredoxin 3)
- PTPN4 (protein tyrosine phosphatase non-receptor type 4)
- SETD5 (SET domain containing 5)
- MN1 (MN1 proto-oncogene, transcriptional regulator)
- TMED2 (transmembrane p24 trafficking protein 2)
- KHSRP (KH-type splicing regulatory protein)
- MMP13 (matrix metallopeptidase 13)
- DGKB (diacylglycerol kinase beta)
- PLK1 (polo like kinase 1)
- CPEB2 (cytoplasmic polyadenylation element binding protein 2)
- ANKRD50 (ankyrin repeat domain 50)
- UBXN4 (UBX domain protein 4)
- NUDT1 (nudix hydrolase 1)
- PPP2CB (protein phosphatase 2 catalytic subunit beta)
- F11R (F11 receptor)
- MTX3 (metaxin 3)
- SLC25A2 (solute carrier family 25 member 2)
- SPIN1 (spindlin 1)
- ZBTB41 (zinc finger and BTB domain containing 41)
- NOP10 (NOP10 ribonucleoprotein)
- RORA (RAR related orphan receptor A)
- NDUFAB1 (NADH:ubiquinone oxidoreductase subunit AB1)
- FEM1B (fem-1 homolog B)
- CLCN3 (Cl-/H+ antiporter 3)
- CD164 (CD164 molecule)
- TMBIM6 (transmembrane BAX inhibitor motif containing 6)
- DDI2 (DDI proteasomal shuttling factor 2)
- RMND5A (required for meiotic nuclear division 5 homolog A)
- PLXNB1 (plexin B1)
- BCL7A (BAF chromatin remodeling complex subunit BCL7A)
